Organism: Homo sapiens
Source: Human Protein Atlas

Genes (5):
- PLAT
- SERPINB2 (serpin family B member 2)
- ENO1 (enolase 1)
- PLGRKT
- PLAU

Gene class: Plasminogen activation
